Disease: autosomal recessive nonsyndromic deafness 117
Species: Rattus norvegicus
Database: Alliance of Genome Resources disease annotations
Description: An autosomal recessive nonsyndromic deafness characterized by bilateral moderate-to-profound sensorineural deafness with onset in early childhood that has material basis in homozygous mutation in the CLRN2 gene on chromosome 4p15.
Identifier: DOID:0070671
Synonyms: autosomal recessive deafness 117; CLRN2-RELATED CONDITION; DFNB117; HEARING LOSS, AUTOSOMAL RECESSIVE 117
Parent terms: is a autosomal recessive nonsyndromic deafness
Evidence codes: IEA electronic annotation

Associated genes (1):
- Clrn2 (clarin 2): implicated via orthology, IEA based on CLRN2 (Hsa)
